adenine binding (GO:0002055)
Homo sapiens, miEAA, GO Annotations indirect mature

microRNAs (5):
- hsa-miR-15b-5p
- hsa-miR-10a-5p
- hsa-miR-484
- hsa-miR-324-3p
- hsa-let-7b-5p
